GO term: protein phosphopantetheinylation
Species: Arabidopsis thaliana
Database: Gene Ontology annotations
Description: The modification of a protein amino acid by phosphopantetheinylation.
Identifier: GO:0018215
Synonyms: protein amino acid phosphopantetheinylation
Parent terms: is a protein modification process
Aspect: biological process
Evidence codes: IDA direct assay

Genes annotated directly (1):
- AT3G11470 (4'-phosphopantetheinyl transferase superfamily): acts upstream of or within, IDA PMID:26402847
